# carbohydrate binding

Organism: Dictyostelium discoideum
Source: Gene Ontology annotations
Aspect: molecular function
Evidence codes: IDA direct assay; IEA electronic annotation

Binding to a carbohydrate, which includes monosaccharides, oligosaccharides and polysaccharides as well as substances derived from monosaccharides by reduction of the carbonyl group (alditols), by oxidation of one or more hydroxy groups to afford the corresponding aldehydes, ketones, or carboxylic acids, or by replacement of one or more hydroxy group(s) by a hydrogen atom. Cyclitols are generally not regarded as carbohydrates.

Genes annotated directly (8):
- dscA-1 (discoidin I, A chain): enables, IDA PMID:4517669; IEA
- dscA-2 (discoidin I, A chain): enables, IDA PMID:4517669; IEA
- dscC-1 (discoidin I, C chain and B chain): enables, IDA PMID:4517669; IEA
- dscC-2 (discoidin I, C chain and B chain): enables, IDA PMID:4517669; IEA
- dscD-1 (discoidin I, D chain): enables, IDA PMID:4517669; IEA
- dscD-2 (discoidin I, D chain): enables, IDA PMID:4517669; IEA
- dscE (discoidin II): enables, IDA PMID:1236849; IEA
- ponA (actin binding protein): enables, IDA PMID:3312238

Genes annotated directly: enables, IEA (88):
celB, cmr, DD7-1, DDB_G0268106, DDB_G0268756, DDB_G0270014, DDB_G0270058, DDB_G0270060, DDB_G0270190, DDB_G0270212, DDB_G0270288, DDB_G0270290, DDB_G0270292, DDB_G0270294, DDB_G0271968, DDB_G0272062, DDB_G0272807, DDB_G0273949, DDB_G0274309, DDB_G0275151, DDB_G0275575, DDB_G0276051, DDB_G0276437, DDB_G0277191, DDB_G0277355,
DDB_G0277669, DDB_G0277757, DDB_G0278399, DDB_G0278421, DDB_G0278423, DDB_G0278437, DDB_G0278439, DDB_G0278519, DDB_G0278537, DDB_G0278557, DDB_G0278565, DDB_G0278707, DDB_G0280223, DDB_G0280277, DDB_G0281077, DDB_G0281079, DDB_G0281233, DDB_G0282255, DDB_G0282463, DDB_G0282589, DDB_G0284259, DDB_G0284287, DDB_G0284303, DDB_G0285181, DDB_G0286603,
DDB_G0286649, DDB_G0287821, DDB_G0289363, DDB_G0290085, DDB_G0290309, DDB_G0291530, DDB_G0292032, DDB_G0292054, DDB_G0292080, DDB_G0292096, DDB_G0292634, DDB_G0292834, DDB_G0293046, DDB_G0293638, DDB_G0293762, DDB_G0295801, ecmC, ecmD, ecmF, ecmG, ecmH, ecmI, ecmJ, ecmK, ecmL,
gaa, gerD, manA, manB, manC, manD, manE, manF, manG, modA, st15, staA, staB

Further genes annotated to more specific terms (18):
- celA (cellulase 270-6)
- chid1 (chitinase domain-containing protein 1)
- comA (actin binding protein)
- cotA (spore coat protein sp96)
- cotB (spore coat protein SP70)
- DDB_G0268446 (cellobiohydrolase I)
- DDB_G0270778 (hypothetical protein)
- DDB_G0275385 (hypothetical protein)
- DDB_G0281523 (hypothetical protein)
- DDB_G0281783 (hypothetical protein)
- DDB_G0284409 (hypothetical protein)
- DDB_G0285501 (hypothetical protein)
- DDB_G0287671 (hypothetical protein)
- expl3 (expansin-like protein)
- gpi (glucose-6-phosphate isomerase)
- phyA (prolyl 4-hydroxylase)
- pspB (prespore protein)
- psvA (prespore vesicle protein)

Identifier: GO:0030246
Synonyms: sugar binding
Parent terms: is a binding
Child terms with annotated genes: polysaccharide binding (54); monosaccharide binding (11); oligosaccharide binding (12)
